# PRCP

Organism: Homo sapiens
Source: Harmonizome dataset Pathway Commons Protein-Protein Interactions
Set type: interacting protein
Association: protein-protein associations from low-throughput or high-throughput protein-protein interaction data
Measurement: association by data aggregation

prolylcarboxypeptidase (angiotensinase C). The protein encoded by this gene is a lysosomal prolylcarboxypeptidase, which cleaves C-terminal amino acids linked to proline in peptides such as angiotension II, III and des-Arg9-bradykinin. The cleavage occurs at acidic pH, but the enzyme activity is retained with some substrates at neutral pH. This enzyme has been shown to be an activator of the cell matrix-associated prekallikrein. The importance of angiotension II, one of the substrates of this enzyme, in regulating blood pressure and electrolyte balance suggests that this gene may be related to essential hypertension. Alternatively spliced transcript variants encoding distinct isoforms have been observed. [provided by RefSeq, Jul 2008] (NCBI Entrez Gene Database, 5547)

Genes (19):
- AGT (angiotensinogen)
- C1QBP (complement C1q binding protein)
- FBXO6 (F-box protein 6)
- GPR37L1 (G protein-coupled receptor 37 like 1)
- HNF4A (hepatocyte nuclear factor 4 alpha)
- ISOC1 (isochorismatase domain containing 1)
- KLKB1 (kallikrein B1)
- KNG1 (kininogen 1)
- NCDN (neurochondrin)
- NUCKS1 (nuclear casein kinase and cyclin dependent kinase substrate 1)
- OGFOD1 (2-oxoglutarate and iron dependent oxygenase domain containing 1)
- PDIA4 (protein disulfide isomerase family A member 4)
- PLPBP (pyridoxal phosphate binding protein)
- PPP1R2 (protein phosphatase 1 regulatory inhibitor subunit 2)
- STK24 (serine/threonine kinase 24)
- TAF1 (TATA-box binding protein associated factor 1)
- TUBB4B (tubulin beta 4B class IVb)
- UBC (ubiquitin C)
- VDR (vitamin D receptor)

Link: http://www.ncbi.nlm.nih.gov/gene/5547
